Gene-disease associations from all sources, text mining included, DisGeNET
Organism: Homo sapiens

Lacrimal mucocele: IGSF3
Lacrimoauriculodentodigital syndrome: FGF10, FGFR2, FGFR3, EEC1, TP63
Lactase Deficiency, Congenital: LCT
Lactate Dehydrogenase B Deficiency: LDHB, KMT2B, TXN2
Lactate dehydrogenase deficiency type A: LDHA
Lactational amenorrhea: GAST, GALNS, PRL, PAGR1
Lactescent serum: LPL
Lactic Acidosis, Congenital Infantile, Due To Lad Deficiency: DLD, PDP1
Lactic Acidosis, Fatal Infantile: SUCLG1, ND1, SOD2, PET100
Lactic Aciduria due to D-Lactic Acid: LDHD
Lactic acid measurement: GCKR
Lactose intolerant: GLB1
Lafora Body Disease, Late Onset: EPM2A, NHLRC1
Lagophthalmos: RBM19, MBD5, TSHR
Lagopthalmos: PTCH1, POLR3A, NGLY1
Lamellar ichthyosis, type 2: ABCA12, ABCA3
Lamellar macular hole: PLXNA2, GAD1, SLC50A1, UCN3
Lamellar pulverulent cataract: GJA8
Laminar heterotopia: DCX
Landau-Kleffner Syndrome: GRIN2A, ECT
Langerhans Cell Sarcoma: IGH, PAX5, TRG, TRGC1, TARP
Langerhans cell histiocytosis of skin: AR
Language Problems: SHC2, ARSD, EFS, POLR3E
Large Cell/Anaplastic Medulloblastoma: MYC
Large adenoids: KMT2B
Large cafe-au-lait macules with irregular margins: GNAS, NF1
Large cell calcifying Sertoli cell tumor: CYP19A1, ESR1, NR5A1, PRKAR1A, STK11
Large cell medulloblastoma: PARP1, NOS1, NOS2, PRDM13
Large central visual field defect: PCYT1A, IQCB1
Large clumps of pigment irregularly distributed along hair shaft: RAB27A, MLPH
Large elbow: GALNS
Large hyperpigmented retinal spots: CAPN5
Large intestinal polyposis: FLCN
Large knee: AIFM1
Large nostrils: KCNQ1, MTM1, NAA10, NALCN
Large placenta: LMNA, TTC37, ZMPSTE24, MKS1
Large posterior fontanelle: GPX4, TRHR, PAX8, INTU
Large sella turcica: ABCC9, ZSWIM6, GNPTAB
Large sternal ossification centers: NFIX
Large tarsal bones: COL11A2
